sensory perception of sound (GO:0007605)
Drosophila melanogaster, FlyEnrichr library GO Biological Process GeneRIF Predicted zscore

Set type: genes predicted for the term from their co-expression with genes already linked to it

Genes (82):
- AMPKalpha (AMP-activated protein kinase alpha subunit)
- AP-2alpha (Adaptor Protein complex 2, alpha subunit)
- Asx (Additional sex combs)
- Atx2 (Ataxin-2)
- bab2 (bric a brac 2)
- boss (bride of sevenless)
- bs (blistered)
- Ca-alpha1D (Ca[2+]-channel protein alpha[[1]] subunit D)
- cac (cacophony)
- Cadps (Calcium-dependent secretion activator)
- Calx (Na/Ca-exchange protein)
- CanA1 (Calcineurin A1)
- cno (canoe)
- crb (crumbs)
- csw (corkscrew)
- Dab (Disabled)
- DCTN1-p150 (Dynactin 1, p150 subunit)
- didum (dilute class unconventional myosin)
- DMAP1 (DNA methyltransferase 1 associated protein 1)
- dnr1 (defense repressor 1)
- DopEcR (Dopamine/Ecdysteroid receptor)
- Dscam2 (Down syndrome cell adhesion molecule 2)
- dsx (doublesex)
- EndoA (Endophilin A)
- Fife (fife)
- flfl (falafel)
- ftz-f1 (ftz transcription factor 1)
- Fur1 (Furin 1)
- GluClalpha (Glutamate-gated chloride channel subunit alpha)
- hiw (highwire)
- hppy (happyhour)
- Ir84a (Ionotropic receptor 84a)
- Khc-73 (Kinesin heavy chain 73)
- lap (like-AP180)
- Letm1 (Leucine zipper and EF-hand containing transmembrane protein 1)
- LIMK1 (LIM domain kinase 1)
- LpR2 (Lipophorin receptor 2)
- Mhcl (Myosin heavy chain-like)
- milt (milton)
- Mob2 (Mob2)
- mon2 (monensin sensitivity 2)
- na (narrow abdomen)
- NaCP60E (Na channel protein 60E)
- Nmdar1 (NMDA receptor 1)
- Nost (Nostrin)
- NSD (Nuclear receptor binding SET domain protein)
- oc (ocelliless)
- oxt (peptide O-xylosyltransferase)
- pan (pangolin)
- pasha (partner of drosha)
- Pi4KIIIalpha (Phosphatidylinositol 4-kinase III alpha)
- Piezo (piezo)
- pyd (polychaetoid)
- qvr (quiver)
- ras (raspberry)
- Rbp (RIM-binding protein)
- rg (rugose)
- RhoGAP100F (Rho GTPase activating protein at 100F)
- rtp (retinophilin)
- RyR (Ryanodine receptor)
- sdk (sidekick)
- sdt (stardust)
- sgg (shaggy)
- Sh (Shaker)
- shot (short stop)
- sima (similar)
- siz (schizo)
- skd (skuld)
- sky (skywalker)
- sli (slit)
- slo (slowpoke)
- spir (spire)
- Spt5 (Spt5)
- Srrm1 (Serine-arginine repetitive matrix 1)
- su(Hw) (suppressor of Hairy wing)
- syd (sunday driver)
- tay (tay bridge)
- tim (timeless)
- tutl (turtle)
- unc79 (uncoordinated 79)
- unc80 (uncoordinated 80)
- Vav (Vav guanine nucleotide exchange factor)
